# signaling receptor activator activity

Organism: Homo sapiens
Source: Gene Ontology annotations
Aspect: molecular function
Further genes annotated only to more specific terms: 562
Evidence codes: IBA biological aspect of ancestor; IDA direct assay; IEA electronic annotation; ISS sequence or structural similarity

The function of interacting (directly or indirectly) with receptors such that the proportion of receptors in the active form is increased.

Genes annotated directly (9):
- AGRN (agrin): enables, IEA
- APP (amyloid beta precursor protein): enables, IDA (has input FPR2; positively regulates G protein-coupled receptor signaling pathway) PMID:11316806; IBA
- ENG (endoglin): enables, IDA (has input TGFBR2; has input TGFBR1) PMID:12015308
- JAK2 (Janus kinase 2): enables, IEA; ISS (occurs in microglial cell) PMID:26227742
- LYN (LYN proto-oncogene, Src family tyrosine kinase): enables, IDA (has input EPHA4; part of ephrin receptor signaling pathway) PMID:24217950
- PARK7 (Parkinsonism associated deglycase): enables, IDA (part of androgen receptor signaling pathway; has input AR) PMID:17510388
- PRKCE (protein kinase C epsilon): enables, IEA
- PTK2B (protein tyrosine kinase 2 beta): enables, ISS (occurs in hippocampal formation)
- SRC (SRC proto-oncogene, non-receptor tyrosine kinase): enables, ISS (occurs in hippocampal formation)

Identifier: GO:0030546
Synonyms: signalling receptor activator activity
Parent terms: is a signaling receptor regulator activity; is a molecular function activator activity
Child terms with annotated genes: transmembrane receptor protein tyrosine kinase activator activity (14); acetylcholine receptor activator activity (4); receptor ligand activity (561)
